Organism: Homo sapiens
Source: miEAA, KEGG mature

microRNAs (1354):
hsa-miR-6514-3p, hsa-miR-379-3p, hsa-miR-520h, hsa-miR-146a-5p, hsa-miR-196a-5p, hsa-miR-661, hsa-miR-6513-5p, hsa-miR-506-5p, hsa-miR-526b-3p, hsa-miR-5692a, hsa-miR-4271, hsa-miR-4320, hsa-miR-3116, hsa-miR-877-3p, hsa-miR-1255a, hsa-miR-6715b-3p, hsa-miR-548y, hsa-miR-8057, hsa-miR-4782-3p, hsa-miR-3179, hsa-miR-6128, hsa-miR-1295b-5p, hsa-miR-1972, hsa-miR-1233-5p, hsa-miR-7706,
hsa-miR-16-1-3p, hsa-miR-199a-5p, hsa-miR-573, hsa-miR-6778-5p, hsa-miR-193a-3p, hsa-miR-518e-5p, hsa-miR-3606-3p, hsa-miR-4478, hsa-miR-3606-5p, hsa-miR-4689, hsa-miR-604, hsa-miR-7977, hsa-miR-3686, hsa-miR-520a-3p, hsa-miR-1908-5p, hsa-miR-29a-5p, hsa-miR-223-3p, hsa-miR-892a, hsa-miR-7151-3p, hsa-miR-4300, hsa-miR-421, hsa-miR-6501-3p, hsa-miR-4742-3p, hsa-miR-3613-3p, hsa-miR-6856-5p,
hsa-miR-3919, hsa-miR-3667-3p, hsa-miR-5583-3p, hsa-miR-4306, hsa-miR-136-3p, hsa-miR-6134, hsa-miR-5787, hsa-miR-4768-3p, hsa-miR-92a-2-5p, hsa-miR-128-3p, hsa-miR-132-3p, hsa-miR-150-3p, hsa-miR-4517, hsa-miR-4436b-3p, hsa-miR-7150, hsa-miR-31-5p, hsa-miR-4423-5p, hsa-miR-6878-5p, hsa-miR-4774-3p, hsa-miR-1236-3p, hsa-miR-184, hsa-miR-4529-5p, hsa-miR-7158-3p, hsa-miR-3202, hsa-miR-6731-5p,
hsa-miR-877-5p, hsa-miR-6821-5p, hsa-miR-455-3p, hsa-miR-1915-5p, hsa-miR-96-5p, hsa-miR-4705, hsa-miR-4795-5p, hsa-miR-138-5p, hsa-miR-3150b-5p, hsa-miR-651-3p, hsa-miR-3666, hsa-miR-526b-5p, hsa-miR-6760-5p, hsa-miR-345-5p, hsa-miR-6732-5p, hsa-miR-548am-3p, hsa-miR-4755-3p, hsa-miR-33a-3p, hsa-miR-5590-3p, hsa-miR-372-3p, hsa-miR-187-5p, hsa-miR-6739-3p, hsa-miR-192-5p, hsa-miR-326, hsa-miR-3675-3p,
hsa-miR-6511a-3p, hsa-miR-337-3p, hsa-miR-6873-5p, hsa-miR-17-5p, hsa-miR-4711-5p, hsa-miR-548ay-5p, hsa-miR-5697, hsa-miR-3175, hsa-miR-1182, hsa-miR-4801, hsa-miR-4441, hsa-miR-141-3p, hsa-miR-6848-5p, hsa-miR-3691-3p, hsa-miR-155-5p, hsa-miR-4264, hsa-miR-324-5p, hsa-miR-3145-5p, hsa-miR-548w, hsa-miR-3680-3p, hsa-miR-181c-5p, hsa-miR-6736-5p, hsa-miR-519c-3p, hsa-miR-4286, hsa-miR-513a-5p,
hsa-miR-133a-3p, hsa-miR-575, hsa-miR-181a-2-3p, hsa-miR-2682-3p, hsa-miR-3140-3p, hsa-miR-3156-3p, hsa-miR-4311, hsa-miR-1293, hsa-miR-409-3p, hsa-miR-3913-5p, hsa-miR-500a-3p, hsa-miR-8071, hsa-miR-147a, hsa-miR-6745, hsa-miR-129-2-3p, hsa-miR-6130, hsa-miR-4736, hsa-miR-3180-5p, hsa-miR-3678-3p, hsa-miR-135b-3p, hsa-miR-4777-5p, hsa-miR-6083, hsa-miR-5681a, hsa-miR-5007-3p, hsa-miR-423-5p,
hsa-miR-4421, hsa-miR-5704, hsa-miR-3148, hsa-miR-6842-5p, hsa-miR-181b-2-3p, hsa-miR-4633-5p, hsa-miR-6837-5p, hsa-miR-4284, hsa-miR-4747-3p, hsa-miR-526a-5p, hsa-miR-2110, hsa-miR-29b-3p, hsa-miR-6807-5p, hsa-miR-4783-5p, hsa-miR-320b, hsa-miR-143-5p, hsa-miR-4316, hsa-miR-4738-3p, hsa-miR-3681-5p, hsa-miR-454-3p, hsa-miR-6867-3p, hsa-miR-331-3p, hsa-miR-6860, hsa-miR-7106-5p, hsa-miR-6833-3p,
hsa-miR-3074-5p, hsa-miR-362-5p, hsa-miR-1322, hsa-miR-7851-3p, hsa-miR-505-3p, hsa-miR-1275, hsa-miR-6501-5p, hsa-miR-6747-3p, hsa-miR-520c-3p, hsa-miR-4668-5p, hsa-miR-3183, hsa-miR-1301-3p, hsa-miR-5700, hsa-miR-196b-5p, hsa-miR-3129-5p, hsa-miR-7111-5p, hsa-miR-6858-3p, hsa-miR-4455, hsa-miR-590-3p, hsa-miR-1303, hsa-miR-3150a-3p, hsa-miR-1468-3p, hsa-miR-1260a, hsa-miR-570-5p, hsa-miR-6838-5p,
hsa-miR-141-5p, hsa-miR-4680-3p, hsa-miR-1255b-2-3p, hsa-miR-6818-5p, hsa-miR-23b-5p, hsa-miR-3133, hsa-miR-6869-5p, hsa-miR-6809-5p, hsa-miR-4695-3p, hsa-miR-6732-3p, hsa-miR-6841-3p, hsa-miR-574-5p, hsa-miR-302c-3p, hsa-miR-5693, hsa-miR-3164, hsa-miR-615-3p, hsa-miR-3157-5p, hsa-miR-588, hsa-miR-7844-5p, hsa-miR-4797-5p, hsa-miR-4462, hsa-miR-6755-5p, hsa-miR-330-5p, hsa-miR-125b-5p, hsa-miR-3665,
hsa-miR-205-5p, hsa-miR-4662a-5p, hsa-miR-142-5p, hsa-miR-935, hsa-miR-6794-5p, hsa-miR-4722-3p, hsa-miR-4677-3p, hsa-miR-765, hsa-miR-151a-3p, hsa-miR-549a-3p, hsa-miR-628-5p, hsa-miR-4685-5p, hsa-miR-3161, hsa-miR-448, hsa-miR-103a-3p, hsa-miR-6726-3p, hsa-miR-495-5p, hsa-miR-4789-3p, hsa-miR-6778-3p, hsa-miR-3679-5p, hsa-miR-4469, hsa-miR-6741-3p, hsa-miR-4772-3p, hsa-miR-383-3p, hsa-miR-652-3p,
hsa-miR-7154-3p, hsa-miR-31-3p, hsa-miR-1912-3p, hsa-miR-106a-5p, hsa-miR-4778-3p, hsa-miR-3162-3p, hsa-miR-4327, hsa-miR-4745-5p, hsa-miR-532-5p, hsa-miR-557, hsa-miR-211-3p, hsa-miR-9500, hsa-miR-10b-3p, hsa-miR-27b-3p, hsa-miR-1245b-5p, hsa-miR-451a, hsa-miR-659-5p, hsa-miR-2392, hsa-miR-519a-3p, hsa-miR-3612, hsa-miR-7114-5p, hsa-miR-520d-3p, hsa-miR-6751-3p, hsa-miR-6790-3p, hsa-miR-670-3p,
hsa-miR-3189-3p, hsa-miR-4266, hsa-miR-6754-3p, hsa-miR-6502-3p, hsa-miR-30d-3p, hsa-miR-4524b-5p, hsa-miR-454-5p, hsa-miR-5681b, hsa-miR-4436a, hsa-miR-548au-5p, hsa-miR-4644, hsa-miR-4273, hsa-miR-4309, hsa-miR-4683, hsa-miR-6749-3p, hsa-miR-4677-5p, hsa-miR-8059, hsa-miR-449b-3p, hsa-miR-26a-1-3p, hsa-miR-1203, hsa-miR-616-3p, hsa-miR-3658, hsa-miR-6876-5p, hsa-miR-488-5p, hsa-miR-3160-3p,
hsa-miR-1249-3p, hsa-miR-519b-5p, hsa-miR-450a-1-3p, hsa-miR-521, hsa-miR-185-5p, hsa-miR-548am-5p, hsa-miR-891a-3p, hsa-miR-4476, hsa-miR-3679-3p, hsa-miR-3127-5p, hsa-miR-3163, hsa-miR-4676-5p, hsa-miR-6832-3p, hsa-miR-1827, hsa-miR-548h-3p, hsa-miR-1184, hsa-miR-1305, hsa-miR-4743-5p, hsa-miR-4287, hsa-miR-193b-3p, hsa-miR-3123, hsa-miR-3688-3p, hsa-miR-3690, hsa-miR-548v, hsa-miR-6744-5p,
hsa-miR-122-5p, hsa-miR-548as-5p, hsa-miR-16-5p, hsa-miR-4694-3p, hsa-miR-4703-3p, hsa-miR-23a-3p, hsa-let-7c-5p, hsa-miR-365a-3p, hsa-miR-760, hsa-miR-1253, hsa-miR-4436b-5p, hsa-miR-6781-3p, hsa-miR-153-3p, hsa-miR-4793-3p, hsa-miR-507, hsa-miR-4739, hsa-miR-429, hsa-miR-1284, hsa-miR-1205, hsa-miR-548l, hsa-miR-509-3p, hsa-miR-605-5p, hsa-miR-6783-3p, hsa-miR-548ai, hsa-miR-6794-3p,
hsa-miR-890, hsa-miR-218-1-3p, hsa-miR-7106-3p, hsa-miR-300, hsa-miR-7-5p, hsa-miR-6771-5p, hsa-miR-2681-5p, hsa-miR-135b-5p, hsa-miR-8086, hsa-miR-4797-3p, hsa-miR-631, hsa-miR-6799-5p, hsa-miR-548ar-5p, hsa-miR-4708-5p, hsa-miR-4254, hsa-miR-4793-5p, hsa-miR-212-5p, hsa-miR-4662b, hsa-miR-548x-5p, hsa-miR-222-5p, hsa-miR-5589-3p, hsa-miR-543, hsa-miR-139-5p, hsa-miR-650, hsa-miR-1914-3p,
hsa-miR-4269, hsa-miR-101-3p, hsa-miR-548j-3p, hsa-miR-6511b-3p, hsa-miR-1910-3p, hsa-miR-2467-5p, hsa-miR-2276-3p, hsa-miR-302a-3p, hsa-miR-4430, hsa-miR-887-5p, hsa-miR-889-3p, hsa-miR-3134, hsa-miR-5090, hsa-miR-365a-5p, hsa-miR-320e, hsa-miR-664b-3p, hsa-miR-30a-5p, hsa-miR-1285-3p, hsa-miR-4722-5p, hsa-miR-338-5p, hsa-miR-376c-3p, hsa-miR-4420, hsa-miR-8073, hsa-miR-34b-5p, hsa-miR-6793-3p,
hsa-miR-4798-3p, hsa-miR-6504-3p, hsa-miR-204-5p, hsa-miR-186-3p, hsa-let-7g-5p, hsa-miR-320a-3p, hsa-miR-6852-3p, hsa-miR-3198, hsa-miR-516b-5p, hsa-miR-5008-5p, hsa-miR-6500-3p, hsa-miR-875-5p, hsa-miR-6792-3p, hsa-miR-520e-3p, hsa-miR-548ac, hsa-miR-4763-3p, hsa-miR-490-3p, hsa-miR-4731-5p, hsa-miR-199b-3p, hsa-miR-6894-5p, hsa-miR-4267, hsa-miR-920, hsa-miR-210-3p, hsa-miR-769-5p, hsa-miR-22-3p,
hsa-miR-361-3p, hsa-miR-5582-3p, hsa-miR-8070, hsa-miR-3142, hsa-miR-4707-3p, hsa-miR-4423-3p, hsa-let-7e-5p, hsa-miR-619-5p, hsa-miR-1265, hsa-miR-6770-5p, hsa-miR-6887-3p, hsa-miR-509-5p, hsa-miR-126-3p, hsa-miR-342-3p, hsa-miR-21-5p, hsa-miR-1267, hsa-miR-6875-5p, hsa-miR-5011-5p, hsa-miR-378j, hsa-miR-4485-5p, hsa-miR-4691-3p, hsa-miR-5579-5p, hsa-miR-302b-3p, hsa-miR-7108-3p, hsa-miR-4701-3p,
hsa-miR-3187-5p, hsa-miR-4262, hsa-miR-758-3p, hsa-miR-203b-3p, hsa-miR-4789-5p, hsa-miR-23b-3p, hsa-miR-410-3p, hsa-miR-3652, hsa-miR-4516, hsa-miR-577, hsa-miR-6821-3p, hsa-miR-34c-5p, hsa-miR-149-5p, hsa-miR-642b-5p, hsa-let-7d-5p, hsa-miR-5089-5p, hsa-miR-5010-5p, hsa-miR-1185-5p, hsa-miR-129-1-3p, hsa-miR-6769b-3p, hsa-miR-425-5p, hsa-miR-499a-3p, hsa-miR-552-5p, hsa-miR-668-3p, hsa-miR-3158-5p,
hsa-miR-4665-5p, hsa-miR-6740-5p, hsa-miR-7159-5p, hsa-miR-548aq-5p, hsa-miR-1-3p, hsa-miR-4292, hsa-miR-30c-5p, hsa-miR-28-5p, hsa-miR-30c-2-3p, hsa-miR-3619-5p, hsa-miR-23a-5p, hsa-miR-558, hsa-miR-1250-3p, hsa-miR-346, hsa-miR-6836-3p, hsa-miR-6735-5p, hsa-miR-6812-5p, hsa-miR-369-3p, hsa-miR-4643, hsa-miR-214-3p, hsa-miR-183-5p, hsa-miR-3916, hsa-miR-619-3p, hsa-miR-4735-5p, hsa-miR-3613-5p,
hsa-miR-940, hsa-miR-4659a-3p, hsa-miR-1266-3p, hsa-miR-6894-3p, hsa-miR-495-3p, hsa-miR-3688-5p, hsa-miR-100-5p, hsa-miR-6722-3p, hsa-miR-4717-3p, hsa-miR-6883-5p, hsa-miR-548bb-3p, hsa-miR-4664-5p, hsa-miR-371a-5p, hsa-miR-8085, hsa-miR-3664-5p, hsa-miR-589-5p, hsa-miR-6808-5p, hsa-miR-766-5p, hsa-miR-8065, hsa-miR-511-3p, hsa-miR-30b-3p, hsa-miR-5684, hsa-miR-202-3p, hsa-miR-6510-5p, hsa-miR-552-3p,
hsa-miR-3132, hsa-miR-181d-5p, hsa-miR-6819-5p, hsa-miR-640, hsa-miR-4685-3p, hsa-miR-4276, hsa-miR-34b-3p, hsa-miR-3185, hsa-miR-3609, hsa-miR-6738-5p, hsa-miR-874-3p, hsa-miR-6720-5p, hsa-miR-5586-3p, hsa-miR-1273h-5p, hsa-miR-124-3p, hsa-miR-6765-3p, hsa-miR-9-5p, hsa-miR-3689d, hsa-miR-6737-5p, hsa-miR-6818-3p, hsa-miR-4639-3p, hsa-miR-211-5p, hsa-miR-4779, hsa-miR-3940-3p, hsa-miR-6816-3p,
hsa-miR-3165, hsa-miR-1247-3p, hsa-miR-3140-5p, hsa-miR-2682-5p, hsa-miR-197-5p, hsa-miR-6866-3p, hsa-miR-4279, hsa-miR-892b, hsa-miR-1229-5p, hsa-miR-497-5p, hsa-miR-8063, hsa-miR-7156-5p, hsa-miR-6127, hsa-miR-4282, hsa-miR-103a-2-5p, hsa-miR-6870-5p, hsa-miR-744-5p, hsa-miR-3184-5p, hsa-miR-6852-5p, hsa-miR-152-3p, hsa-miR-548k, hsa-miR-548z, hsa-miR-939-3p, hsa-miR-1248, hsa-miR-3139,
hsa-miR-1229-3p, hsa-miR-6879-5p, hsa-miR-1224-3p, hsa-miR-6764-5p, hsa-miR-3663-3p, hsa-miR-3155a, hsa-miR-6499-3p, hsa-miR-212-3p, hsa-miR-218-5p, hsa-miR-4257, hsa-miR-221-3p, hsa-miR-625-5p, hsa-miR-130b-5p, hsa-miR-1277-5p, hsa-miR-3909, hsa-miR-4799-5p, hsa-miR-6883-3p, hsa-miR-548d-3p, hsa-miR-365b-5p, hsa-miR-6795-3p, hsa-miR-519a-5p, hsa-miR-548c-3p, hsa-miR-224-5p, hsa-miR-106b-5p, hsa-miR-3159,
hsa-miR-3150b-3p, hsa-miR-1200, hsa-miR-3124-3p, hsa-miR-5197-3p, hsa-miR-203a-3p, hsa-let-7i-5p, hsa-miR-6512-3p, hsa-miR-548ak, hsa-miR-1261, hsa-miR-4438, hsa-miR-206, hsa-miR-27a-3p, hsa-miR-648, hsa-miR-555, hsa-miR-513c-3p, hsa-miR-412-3p, hsa-miR-4291, hsa-miR-4775, hsa-miR-302d-3p, hsa-miR-449a, hsa-miR-6753-5p, hsa-miR-483-5p, hsa-miR-375-3p, hsa-miR-1468-5p, hsa-miR-6881-3p,
hsa-miR-6773-3p, hsa-miR-7110-5p, hsa-miR-18a-3p, hsa-miR-367-3p, hsa-miR-148b-3p, hsa-miR-4500, hsa-miR-548aq-3p, hsa-miR-15a-5p, hsa-miR-599, hsa-miR-4674, hsa-miR-4313, hsa-miR-6506-5p, hsa-miR-181d-3p, hsa-miR-548g-5p, hsa-miR-3162-5p, hsa-miR-6730-5p, hsa-miR-512-3p, hsa-miR-340-5p, hsa-miR-425-3p, hsa-miR-34a-3p, hsa-miR-6809-3p, hsa-miR-6131, hsa-miR-423-3p, hsa-miR-662, hsa-miR-6165,
hsa-miR-5190, hsa-miR-6845-3p, hsa-miR-379-5p, hsa-miR-483-3p, hsa-miR-6858-5p, hsa-miR-4655-5p, hsa-miR-6086, hsa-miR-625-3p, hsa-miR-580-3p, hsa-miR-6726-5p, hsa-miR-2278, hsa-miR-4784, hsa-miR-6769a-5p, hsa-miR-466, hsa-miR-8072, hsa-miR-4766-5p, hsa-miR-4763-5p, hsa-miR-6856-3p, hsa-miR-6855-3p, hsa-miR-6765-5p, hsa-miR-3960, hsa-miR-10a-3p, hsa-miR-130a-3p, hsa-miR-4680-5p, hsa-miR-4330,
hsa-miR-363-5p, hsa-miR-580-5p, hsa-miR-342-5p, hsa-miR-6886-3p, hsa-miR-98-5p, hsa-miR-6829-3p, hsa-miR-5694, hsa-miR-1306-5p, hsa-miR-548j-5p, hsa-miR-6839-5p, hsa-miR-4650-5p, hsa-miR-5001-3p, hsa-miR-520g-5p, hsa-miR-5196-5p, hsa-miR-1228-3p, hsa-miR-124-5p, hsa-miR-3182, hsa-miR-6752-5p, hsa-miR-15a-3p, hsa-miR-1193, hsa-miR-1225-3p, hsa-miR-6769b-5p, hsa-miR-195-3p, hsa-miR-8082, hsa-miR-6124,
hsa-miR-6073, hsa-miR-6864-3p, hsa-miR-340-3p, hsa-miR-3692-3p, hsa-miR-583, hsa-miR-3668, hsa-miR-6758-5p, hsa-miR-4536-5p, hsa-miR-6837-3p, hsa-miR-548g-3p, hsa-miR-5571-3p, hsa-miR-6843-3p, hsa-miR-4711-3p, hsa-miR-6516-5p, hsa-miR-887-3p, hsa-miR-6823-3p, hsa-miR-6841-5p, hsa-miR-3122, hsa-miR-548h-5p, hsa-miR-6511a-5p, hsa-miR-518d-5p, hsa-miR-548m, hsa-miR-324-3p, hsa-miR-548b-5p, hsa-miR-4278,
hsa-miR-302b-5p, hsa-miR-7113-5p, hsa-miR-1298-5p, hsa-miR-217-5p, hsa-miR-4325, hsa-miR-181a-5p, hsa-miR-6776-5p, hsa-miR-32-3p, hsa-miR-6779-5p, hsa-miR-3191-3p, hsa-miR-4468, hsa-miR-452-5p, hsa-miR-525-5p, hsa-miR-5591-5p, hsa-miR-6721-5p, hsa-miR-4435, hsa-miR-508-3p, hsa-miR-3186-3p, hsa-miR-1299, hsa-miR-6507-5p, hsa-miR-3192-3p, hsa-miR-101-5p, hsa-miR-6754-5p, hsa-miR-7515, hsa-miR-136-5p,
hsa-miR-4698, hsa-miR-1233-3p, hsa-miR-6734-5p, hsa-miR-6777-3p, hsa-miR-383-5p, hsa-miR-298, hsa-miR-15b-3p, hsa-miR-1343-3p, hsa-miR-1279, hsa-miR-1915-3p, hsa-miR-3149, hsa-miR-4716-3p, hsa-miR-198, hsa-miR-548au-3p, hsa-miR-6717-5p, hsa-miR-7703, hsa-miR-486-5p, hsa-miR-377-5p, hsa-miR-4723-3p, hsa-miR-4777-3p, hsa-miR-587, hsa-miR-6840-3p, hsa-miR-4796-3p, hsa-miR-4758-3p, hsa-miR-660-3p,
hsa-miR-4718, hsa-miR-1288-5p, hsa-miR-6890-3p, hsa-miR-646, hsa-miR-30b-5p, hsa-miR-6861-5p, hsa-miR-4749-3p, hsa-miR-7162-3p, hsa-miR-92b-3p, hsa-miR-1825, hsa-miR-302e, hsa-miR-548ah-5p, hsa-miR-519d-5p, hsa-miR-200c-5p, hsa-miR-576-3p, hsa-miR-19a-5p, hsa-miR-4762-3p, hsa-miR-4635, hsa-miR-5197-5p, hsa-miR-6740-3p, hsa-miR-193a-5p, hsa-miR-5690, hsa-miR-150-5p, hsa-miR-6787-3p, hsa-miR-1976,
hsa-miR-3671, hsa-miR-4781-3p, hsa-miR-411-5p, hsa-miR-504-3p, hsa-miR-30c-1-3p, hsa-miR-6888-3p, hsa-miR-4318, hsa-miR-6789-3p, hsa-miR-5092, hsa-miR-548at-5p, hsa-miR-6129, hsa-miR-6871-5p, hsa-miR-24-2-5p, hsa-miR-3120-3p, hsa-miR-708-5p, hsa-miR-33b-5p, hsa-miR-6783-5p, hsa-miR-377-3p, hsa-miR-548ap-5p, hsa-miR-339-5p, hsa-miR-126-5p, hsa-miR-18b-5p, hsa-miR-34a-5p, hsa-miR-2355-5p, hsa-miR-4725-3p,
hsa-miR-4691-5p, hsa-miR-4528, hsa-miR-4481, hsa-miR-548ae-3p, hsa-miR-4639-5p, hsa-miR-99b-3p, hsa-miR-4471, hsa-miR-6895-3p, hsa-miR-7113-3p, hsa-miR-5009-3p, hsa-miR-4717-5p, hsa-miR-4319, hsa-miR-4693-3p, hsa-miR-6866-5p, hsa-miR-1913, hsa-miR-200c-3p, hsa-miR-4638-5p, hsa-miR-4451, hsa-miR-329-3p, hsa-miR-130a-5p, hsa-miR-548ad-5p, hsa-miR-3616-5p, hsa-miR-6088, hsa-let-7a-2-3p, hsa-miR-7847-3p,
hsa-miR-4659b-3p, hsa-miR-6133, hsa-miR-5571-5p, hsa-miR-5189-5p, hsa-miR-500a-5p, hsa-miR-548ag, hsa-miR-8052, hsa-miR-6510-3p, hsa-miR-143-3p, hsa-miR-548c-5p, hsa-miR-4767, hsa-miR-3685, hsa-miR-92a-3p, hsa-miR-6779-3p, hsa-miR-382-3p, hsa-miR-222-3p, hsa-miR-3925-5p, hsa-miR-3135b, hsa-miR-10b-5p, hsa-miR-1276, hsa-miR-3138, hsa-miR-296-3p, hsa-miR-6851-3p, hsa-miR-548i, hsa-miR-4803,
hsa-miR-373-3p, hsa-miR-4687-5p, hsa-miR-875-3p, hsa-miR-520a-5p, hsa-miR-5088-3p, hsa-miR-6879-3p, hsa-miR-130b-3p, hsa-miR-22-5p, hsa-miR-6785-5p, hsa-miR-4802-3p, hsa-miR-5193, hsa-miR-3135a, hsa-miR-7-1-3p, hsa-miR-125a-5p, hsa-miR-4445-5p, hsa-miR-8053, hsa-miR-4762-5p, hsa-miR-30a-3p, hsa-miR-302f, hsa-miR-4701-5p, hsa-miR-3914, hsa-miR-7160-5p, hsa-miR-6872-3p, hsa-miR-1207-5p, hsa-miR-3611,
hsa-miR-6827-3p, hsa-miR-548a-5p, hsa-miR-6893-3p, hsa-miR-1295b-3p, hsa-miR-1262, hsa-miR-3650, hsa-miR-3155b, hsa-let-7a-5p, hsa-miR-603, hsa-miR-6077, hsa-miR-4525, hsa-miR-7152-5p, hsa-miR-4434, hsa-miR-5701, hsa-miR-4693-5p, hsa-miR-1226-5p, hsa-miR-4537, hsa-miR-665, hsa-miR-138-1-3p, hsa-miR-4510, hsa-miR-5093, hsa-miR-195-5p, hsa-miR-1304-5p, hsa-miR-216b-5p, hsa-miR-2116-5p,
hsa-miR-202-5p, hsa-miR-1294, hsa-miR-3680-5p, hsa-miR-4256, hsa-miR-5194, hsa-miR-3144-3p, hsa-miR-20b-5p, hsa-miR-6825-5p, hsa-miR-26a-2-3p, hsa-miR-187-3p, hsa-miR-4650-3p, hsa-miR-3125, hsa-miR-3672, hsa-miR-1537-5p, hsa-miR-6797-5p, hsa-miR-4649-3p, hsa-miR-4751, hsa-miR-4632-3p, hsa-miR-93-5p, hsa-miR-8485, hsa-miR-1252-5p, hsa-miR-6849-3p, hsa-miR-548bb-5p, hsa-miR-8084, hsa-miR-4695-5p,
hsa-miR-5000-3p, hsa-miR-18a-5p, hsa-miR-554, hsa-miR-2114-3p, hsa-miR-302d-5p, hsa-miR-6891-5p, hsa-miR-4728-5p, hsa-miR-3674, hsa-miR-612, hsa-miR-6733-3p, hsa-miR-6780a-5p, hsa-miR-3188, hsa-miR-221-5p, hsa-miR-500b-3p, hsa-miR-4694-5p, hsa-miR-4770, hsa-miR-4530, hsa-miR-302a-5p, hsa-miR-23c, hsa-miR-6775-5p, hsa-miR-3136-3p, hsa-miR-29c-3p, hsa-miR-1258, hsa-miR-146b-5p, hsa-miR-186-5p,
hsa-miR-7155-3p, hsa-miR-1225-5p, hsa-miR-200b-3p, hsa-miR-548e-5p, hsa-miR-655-5p, hsa-let-7b-5p, hsa-miR-450b-5p, hsa-miR-6763-5p, hsa-miR-155-3p, hsa-miR-4667-3p, hsa-miR-1272, hsa-miR-637, hsa-miR-6777-5p, hsa-miR-3187-3p, hsa-miR-3975, hsa-miR-6758-3p, hsa-miR-513b-5p, hsa-miR-335-5p, hsa-miR-519c-5p, hsa-miR-129-5p, hsa-miR-4467, hsa-miR-1307-3p, hsa-miR-4768-5p, hsa-miR-7110-3p, hsa-miR-4804-5p,
hsa-miR-5703, hsa-miR-6074, hsa-miR-10a-5p, hsa-miR-6891-3p, hsa-miR-936, hsa-miR-4726-3p, hsa-miR-6738-3p, hsa-miR-6815-3p, hsa-miR-6851-5p, hsa-miR-1249-5p, hsa-miR-3152-5p, hsa-miR-513a-3p, hsa-miR-6072, hsa-miR-1292-5p, hsa-miR-125a-3p, hsa-miR-3173-3p, hsa-miR-34c-3p, hsa-miR-3714, hsa-miR-199a-3p, hsa-miR-6890-5p, hsa-miR-4534, hsa-miR-6859-5p, hsa-miR-485-5p, hsa-miR-4524a-3p, hsa-miR-190a-3p,
hsa-miR-4458, hsa-miR-4678, hsa-miR-548s, hsa-miR-19b-3p, hsa-miR-32-5p, hsa-miR-1224-5p, hsa-miR-605-3p, hsa-miR-3934-5p, hsa-miR-1271-5p, hsa-miR-2054, hsa-miR-633, hsa-miR-3924, hsa-miR-593-3p, hsa-miR-6746-5p, hsa-miR-1287-3p, hsa-miR-4483, hsa-miR-6089, hsa-miR-148a-3p, hsa-miR-1226-3p, hsa-miR-6829-5p, hsa-miR-873-3p, hsa-miR-512-5p, hsa-miR-4454, hsa-miR-5581-3p, hsa-miR-374a-5p,
hsa-miR-6736-3p, hsa-miR-145-5p, hsa-miR-384, hsa-miR-4727-5p, hsa-miR-432-5p, hsa-miR-339-3p, hsa-miR-3689b-3p, hsa-miR-4473, hsa-miR-6838-3p, hsa-miR-4418, hsa-miR-363-3p, hsa-miR-5688, hsa-miR-199b-5p, hsa-miR-6846-5p, hsa-miR-17-3p, hsa-miR-642b-3p, hsa-miR-142-3p, hsa-miR-196a-3p, hsa-miR-6807-3p, hsa-miR-192-3p, hsa-miR-520g-3p, hsa-miR-100-3p, hsa-miR-8056, hsa-miR-1260b, hsa-miR-449c-5p,
hsa-miR-891a-5p, hsa-miR-424-5p, hsa-miR-4735-3p, hsa-miR-3128, hsa-miR-486-3p, hsa-miR-2114-5p, hsa-miR-4499, hsa-miR-1289, hsa-miR-616-5p, hsa-miR-3614-5p, hsa-miR-107, hsa-miR-7-2-3p, hsa-miR-4684-5p, hsa-miR-499b-3p, hsa-miR-4723-5p, hsa-miR-608, hsa-miR-3911, hsa-miR-3941, hsa-miR-3689a-3p, hsa-miR-3915, hsa-miR-6849-5p, hsa-miR-6081, hsa-miR-3154, hsa-miR-6747-5p, hsa-miR-610,
hsa-miR-7111-3p, hsa-miR-4670-3p, hsa-miR-4303, hsa-miR-25-3p, hsa-miR-6884-5p, hsa-miR-5698, hsa-miR-301a-3p, hsa-miR-181b-5p, hsa-miR-3065-3p, hsa-miR-2467-3p, hsa-miR-6744-3p, hsa-miR-378a-3p, hsa-miR-153-5p, hsa-miR-137-3p, hsa-miR-5683, hsa-miR-591, hsa-miR-520b-3p, hsa-miR-30e-3p, hsa-miR-494-3p, hsa-miR-7152-3p, hsa-miR-502-5p, hsa-miR-519d-3p, hsa-miR-3143, hsa-miR-20a-5p, hsa-miR-93-3p,
hsa-miR-1292-3p, hsa-miR-504-5p, hsa-miR-219b-3p, hsa-miR-146b-3p, hsa-miR-3120-5p, hsa-miR-642a-3p, hsa-miR-19a-3p, hsa-miR-630, hsa-miR-4740-3p, hsa-miR-96-3p, hsa-miR-545-3p, hsa-miR-7112-3p, hsa-miR-4487, hsa-miR-6770-3p, hsa-miR-200a-3p, hsa-miR-491-5p, hsa-miR-451b, hsa-miR-4522, hsa-miR-6820-3p, hsa-miR-6885-3p, hsa-miR-3194-5p, hsa-miR-6780a-3p, hsa-miR-4505, hsa-miR-362-3p, hsa-miR-1208,
hsa-miR-508-5p, hsa-miR-6848-3p, hsa-miR-519b-3p, hsa-miR-190b-5p, hsa-miR-6760-3p, hsa-miR-27b-5p, hsa-miR-4729, hsa-miR-572, hsa-miR-4433a-3p, hsa-miR-3126-5p, hsa-miR-335-3p, hsa-miR-541-5p, hsa-miR-4796-5p, hsa-miR-4295, hsa-miR-548ba, hsa-miR-4632-5p, hsa-miR-4272, hsa-miR-939-5p, hsa-miR-3605-5p, hsa-miR-548aj-5p, hsa-miR-4302, hsa-miR-24-3p, hsa-miR-1256, hsa-miR-548o-5p, hsa-miR-1343-5p,
hsa-miR-33a-5p, hsa-miR-627-3p, hsa-let-7f-5p, hsa-miR-4519, hsa-miR-663a, hsa-miR-3976, hsa-miR-3160-5p, hsa-miR-4513, hsa-miR-764, hsa-miR-26b-5p, hsa-miR-381-3p, hsa-miR-4433a-5p, hsa-miR-6844, hsa-miR-4757-5p, hsa-miR-744-3p, hsa-miR-3615, hsa-miR-6875-3p, hsa-miR-4437, hsa-miR-888-3p, hsa-miR-567, hsa-miR-215-5p, hsa-miR-584-5p, hsa-miR-4308, hsa-miR-30e-5p, hsa-miR-3689c,
hsa-miR-766-3p, hsa-miR-4800-5p, hsa-miR-4710, hsa-miR-6805-5p, hsa-miR-4289, hsa-miR-1183, hsa-miR-297, hsa-miR-6766-5p, hsa-miR-522-5p, hsa-miR-378a-5p, hsa-miR-4474-5p, hsa-miR-5582-5p, hsa-miR-4756-5p, hsa-miR-1237-3p, hsa-miR-223-5p, hsa-miR-6079, hsa-miR-5696, hsa-miR-370-3p, hsa-miR-7852-3p, hsa-miR-6842-3p, hsa-miR-6791-3p, hsa-miR-6888-5p, hsa-miR-6787-5p, hsa-miR-1273h-3p, hsa-miR-586,
hsa-miR-4426, hsa-miR-3150a-5p, hsa-miR-761, hsa-miR-4252, hsa-miR-328-3p, hsa-miR-5196-3p, hsa-miR-3199, hsa-miR-629-5p, hsa-let-7g-3p, hsa-miR-4747-5p, hsa-miR-338-3p, hsa-miR-4301, hsa-miR-144-3p, hsa-miR-7975, hsa-miR-523-5p, hsa-miR-6868-3p, hsa-miR-1199-5p, hsa-miR-922, hsa-miR-4480, hsa-miR-4452, hsa-miR-4524a-5p, hsa-miR-509-3-5p, hsa-miR-6756-5p, hsa-miR-6880-5p, hsa-miR-3529-5p,
hsa-miR-548ae-5p, hsa-miR-3691-5p, hsa-miR-4696, hsa-miR-1251-3p, hsa-miR-6820-5p, hsa-miR-6826-3p, hsa-miR-301b-3p, hsa-miR-6759-3p, hsa-miR-1321, hsa-miR-6871-3p, hsa-miR-5186, hsa-miR-3197, hsa-miR-4709-5p, hsa-miR-6791-5p, hsa-miR-579-3p, hsa-miR-1909-3p, hsa-miR-149-3p, hsa-miR-1255b-5p, hsa-miR-185-3p, hsa-miR-3619-3p, hsa-miR-607, hsa-miR-4731-3p, hsa-miR-4449, hsa-miR-135a-5p, hsa-miR-520c-5p,
hsa-miR-548d-5p, hsa-miR-548aw, hsa-miR-1-5p, hsa-miR-942-5p, hsa-miR-559, hsa-miR-6870-3p, hsa-miR-6716-5p, hsa-miR-4776-5p, hsa-miR-6780b-5p, hsa-miR-520f-3p, hsa-miR-539-5p, hsa-miR-548av-5p, hsa-miR-371b-5p, hsa-miR-6867-5p, hsa-miR-6817-3p, hsa-miR-1281, hsa-miR-3152-3p, hsa-miR-4709-3p, hsa-miR-372-5p, hsa-miR-6734-3p, hsa-miR-4651, hsa-miR-548f-5p, hsa-miR-548ab, hsa-miR-484, hsa-miR-106a-3p,
hsa-miR-518f-5p, hsa-miR-6748-5p, hsa-miR-7843-5p, hsa-miR-4999-5p, hsa-miR-6873-3p, hsa-miR-188-5p, hsa-miR-6727-3p, hsa-miR-5580-3p, hsa-miR-5699-5p, hsa-miR-8054, hsa-miR-15b-5p, hsa-miR-181b-3p, hsa-miR-182-5p, hsa-miR-564, hsa-miR-4764-5p, hsa-miR-1251-5p, hsa-miR-518e-3p, hsa-miR-188-3p, hsa-miR-4433b-5p, hsa-miR-548x-3p, hsa-miR-6788-5p, hsa-miR-1304-3p, hsa-miR-6893-5p, hsa-miR-548aj-3p, hsa-miR-4475,
hsa-miR-1234-3p, hsa-miR-4671-3p, hsa-miR-498-5p, hsa-miR-3178, hsa-miR-4533, hsa-miR-7107-5p, hsa-miR-26a-5p, hsa-miR-302c-5p, hsa-miR-550a-3p, hsa-miR-29a-3p, hsa-miR-331-5p, hsa-miR-373-5p, hsa-miR-4647, hsa-miR-5589-5p, hsa-miR-197-3p, hsa-miR-7854-3p, hsa-miR-4753-3p, hsa-miR-503-5p, hsa-miR-6509-3p, hsa-miR-133b, hsa-miR-5699-3p, hsa-miR-548ah-3p, hsa-miR-6742-3p, hsa-miR-542-3p, hsa-miR-5192,
hsa-miR-4270, hsa-miR-30d-5p, hsa-miR-9-3p, hsa-miR-3929

microRNA set: NF-kappa B signaling pathway
